Gene list: ovulation (GO:0030728)
Species: Drosophila melanogaster
Database: FlyEnrichr library GO Biological Process GeneRIF Predicted zscore
Set type: genes predicted for the term from their co-expression with genes already linked to it

Genes (41):
Nrg, Sdc, Dys, noc, 18w, pan, siz, vvl, ths, ct, Sxl, ci, Nf1, rhea, GEFmeso, sog, fz2, CadN, ed, bab2, rg, sano, AGO1, sick, syd,
elB, Khc-73, Blimp-1, sli, Pvf3, rst, Plp, dally, stl, Fas2, side, hth, shot, sgg, if, unc-13
